Organism: Homo sapiens
Source: DSigDB
Evidence: ChEMBL activity

Targets (1):
- CYP2D6 (cytochrome P450 family 2 subfamily D member 6 (gene/pseudogene)): AC50 251.19 nM; Potency 251.2 nM

Compound: AJ 76
